Compound: AZD2716
Species: Homo sapiens
Database: Probes & Drugs

Targets (11):
- PLA2G10 (phospholipase A2 group X): biochemical pActivity 6.4
- PLA2G12A (phospholipase A2 group XIIA): biochemical pActivity 7.25
- PLA2G12B (phospholipase A2 group XIIB): biochemical pActivity 7.25
- PLA2G1B (phospholipase A2 group IB): biochemical pActivity 7.25
- PLA2G2A (phospholipase A2 group IIA): biochemical pActivity 7.25
- PLA2G2C (phospholipase A2 group IIC): biochemical pActivity 7.25
- PLA2G2D (phospholipase A2 group IID): biochemical pActivity 7.25
- PLA2G2E (phospholipase A2 group IIE): biochemical pActivity 7.25
- PLA2G2F (phospholipase A2 group IIF): biochemical pActivity 7.25
- PLA2G3 (phospholipase A2 group III): biochemical pActivity 7.25
- PLA2G5 (phospholipase A2 group V): biochemical pActivity 7.25
